Organism: Homo sapiens
Source: Harmonizome dataset DISEASES Text-mining Gene-Disease Association Evidence Scores
Set type: disease
Association: gene-disease associations from automated text-mining of biomedical literature
Measurement: association by text-mining

Genes (23):
- CD99 (CD99 molecule (Xg blood group))
- FOXL2 (forkhead box L2)
- CALB2 (calbindin 2)
- AMER1 (APC membrane recruitment protein 1)
- AFP (alpha fetoprotein)
- WT1 (WT1 transcription factor)
- HES5 (hes family bHLH transcription factor 5)
- GNRH1 (gonadotropin releasing hormone 1)
- NR5A1 (nuclear receptor subfamily 5 group A member 1)
- INHA (inhibin subunit alpha)
- AMD1 (adenosylmethionine decarboxylase 1)
- HSD3B1 (hydroxy-delta-5-steroid dehydrogenase, 3 beta- and steroid delta-isomerase 1)
- DICER1 (dicer 1, ribonuclease III)
- CSH1 (chorionic somatomammotropin hormone 1)
- CSH2 (chorionic somatomammotropin hormone 2)
- IGFBP2 (insulin like growth factor binding protein 2)
- PIDD1 (p53-induced death domain protein 1)
- EWSR1 (EWS RNA binding protein 1)
- MLANA (melan-A)
- SMAD5 (SMAD family member 5)
- AMH (anti-Mullerian hormone)
- IGF1 (insulin like growth factor 1)
- ENO2 (enolase 2)

Gene list: juvenile type testicular granulosa cell tumor
